Organism: Candida parapsilosis CDC317
Source: Gene Ontology annotations
Aspect: biological process
Evidence codes: IEA electronic annotation

Genes annotated directly (2):
- ABC1 (protein kinase): acts upstream of or within, IEA
- CPAR2_301620: acts upstream of or within, IEA

GO term: ubiquinone biosynthetic process
The chemical reactions and pathways resulting in the formation of ubiquinone, a lipid-soluble electron-transporting coenzyme.
Identifier: GO:0006744
Synonyms: coenzyme Q biosynthesis; coenzyme Q biosynthetic process; ubiquinone anabolism; ubiquinone biosynthesis; ubiquinone formation; ubiquinone synthesis
Parent terms: is a ubiquinone metabolic process; is a quinone biosynthetic process
